Organism: Saccharomyces cerevisiae S288C
Source: Saccharomyces Genome Database phenotype annotations

Genes whose perturbation gives this phenotype (1):
- ADE12 (adenylosuccinate synthase): null, classical genetics, general reduction in the levels of proteinogenic amino acids in the null mutant PMID:40331943

Phenotype: chemical compound accumulation: decreased (proteinogenic amino acid)
Parent terms: is a chemical compound accumulation: decreased
